Compound: PD081107
Species: Homo sapiens
Database: Probes & Drugs

Targets (4):
- HDAC8 (histone deacetylase 8): cellular pActivity 5.38
- HDAC6 (histone deacetylase 6): cellular pActivity 7.52
- HDAC1 (histone deacetylase 1): cellular pActivity 8.8
- HDAC2 (histone deacetylase 2): cellular pActivity 8.8
